Gene set: Enhanced binding of GP1BA variant to VWF multimer:collagen
Species: Homo sapiens
Database: Harmonizome dataset Reactome Pathways 2024
Link: https://reactome.org/PathwayBrowser/#/R-HSA-9845620
Set type: pathway
Association: protein-pathway associations from curated pathways
Measurement: association by literature curation

Genes (7):
- GP9 (glycoprotein IX platelet)
- GP5 (glycoprotein V platelet)
- GP1BB (glycoprotein Ib platelet subunit beta)
- COL1A1 (collagen type I alpha 1 chain)
- GP1BA (glycoprotein Ib platelet subunit alpha)
- COL1A2 (collagen type I alpha 2 chain)
- VWF (von Willebrand factor)
